Disease: bent bone dysplasia syndrome 2
Species: Xenopus laevis
Database: Alliance of Genome Resources disease annotations
Description: A bone remodeling disease characterized by defects in both the axial and appendicular skeleton, with radiographic findings of undermineralized bone and a distinct angulation of the mid femoral shaft that has material basis incompound heterozygous mutation in the LAMA5 gene on chromosome 20q13.
Identifier: DOID:0060993
Synonyms: BBDS2
Parent terms: is a autosomal recessive disease; is a Bent Bone Dysplasia Syndrome
Evidence codes: IEA electronic annotation

Associated genes (2):
- lama5.L (laminin subunit alpha 5 L homeolog): implicated via orthology, IEA based on LAMA5 (Hsa)
- lama5.S (laminin subunit alpha 5 S homeolog): implicated via orthology, IEA based on LAMA5 (Hsa)
